# protein deglycation

Organism: Sus scrofa
Source: Gene Ontology annotations
Aspect: biological process
Evidence codes: IBA biological aspect of ancestor

The removal of a sugar or dicarbonyl from a glycated protein.

Genes annotated directly (2):
- FN3K (fructosamine 3 kinase): involved in, IBA
- FN3KRP (fructosamine 3 kinase related protein): involved in, IBA

Identifier: GO:0036525
Parent terms: is a protein repair; is a protein modification process
